# Olfactory Groove Meningioma

Organism: Homo sapiens
Source: DisGeNET, all sources
Class: Neoplastic Process

Score 0.3 or more (12):
- AKT1 (AKT serine/threonine kinase 1)
- SMO (smoothened, frizzled class receptor)
- ALAD (aminolevulinate dehydratase)
- CST3 (cystatin C)
- CSTB (cystatin B)
- CTSL (cathepsin L)
- HES1 (hes family bHLH transcription factor 1)
- NF2 (NF2, moesin-ezrin-radixin like (MERLIN) tumor suppressor)
- PGR (progesterone receptor)
- PTEN (phosphatase and tensin homolog)
- MLLT10 (MLLT10 histone lysine methyltransferase DOT1L cofactor)
- BAP1 (BRCA1 associated deubiquitinase 1)

UMLS: C1335107
